Pathway: Intracellular Signalling Through Adenosine Receptor A2b and Adenosine
Species: Mus musculus
Database: SMPDB, Enrichment Map gene sets
Identifier: SMP0000321
Note: members projected from human orthologs

Genes (36):
- Adcy2 (adenylate cyclase 2)
- Adora2b (adenosine A2b receptor)
- Akt1 (Akt serine/threonine kinase 1)
- Arhgef7 (Rho guanine nucleotide exchange factor)
- Atf2 (activating transcription factor 2)
- Bad (BCL2-associated agonist of cell death)
- Braf (B-Raf proto-oncogene, serine/threonine kinase)
- Chuk (conserved helix-loop-helix ubiquitous kinase)
- Creb1 (cAMP responsive element binding protein 1)
- Elk1 (ETS transcription factor ELK1)
- Gnb1 (guanine nucleotide binding protein (G protein), beta 1)
- Gngt1 (guanine nucleotide binding protein (G protein), gamma transducing activity polypeptide 1)
- Hras (Hras proto-oncogene, GTPase)
- Ikbkb (inhibitor of kappaB kinase beta)
- Jun (Jun proto-oncogene, AP-1 transcription factor subunit)
- Map2k2 (mitogen-activated protein kinase kinase 2)
- Map2k6 (mitogen-activated protein kinase kinase 6)
- Map2k7 (mitogen-activated protein kinase kinase 7)
- Map3k1 (mitogen-activated protein kinase kinase kinase 1)
- Map3k4 (mitogen-activated protein kinase kinase kinase 4)
- Mapk1 (mitogen-activated protein kinase 1)
- Mapk11 (mitogen-activated protein kinase 11)
- Mapk8 (mitogen-activated protein kinase 8)
- Nfkb1 (nuclear factor of kappa light polypeptide gene enhancer in B cells 1, p105)
- Nfkb2 (nuclear factor of kappa light polypeptide gene enhancer in B cells 2, p49/p100)
- Nfkbia (nuclear factor of kappa light polypeptide gene enhancer in B cells inhibitor, alpha)
- Pak1 (p21 (RAC1) activated kinase 1)
- Pard6a (par-6 family cell polarity regulator alpha)
- Pdpk1 (3-phosphoinositide dependent protein kinase 1)
- Pik3ca (phosphatidylinositol-4,5-bisphosphate 3-kinase catalytic subunit alpha)
- Prkacb (protein kinase, cAMP dependent, catalytic, beta)
- Prkcz (protein kinase C, zeta)
- Rap1a (Rap1a member of RAS oncogene family)
- Rapgef2 (Rap guanine nucleotide exchange factor (GEF) 2)
- Rapgef3 (Rap guanine nucleotide exchange factor (GEF) 3)
- Rps6ka1 (ribosomal protein S6 kinase A1)
